microRNA set: negative regulation of immune response (GO:0050777)
Species: Rattus norvegicus
Database: miEAA, GO Annotations indirect mature

microRNAs (2):
rno-miR-200a-3p, rno-miR-29b-3p
